microRNA set: 3'-phosphoadenosine 5'-phosphosulfate metabolic process (GO:0050427)
Species: Mus musculus
Database: miEAA, GO Annotations indirect mature

microRNAs (4):
- mmu-miR-155-5p
- mmu-miR-223-3p
- mmu-miR-5101
- mmu-miR-5135
